Organism: Homo sapiens
Source: Harmonizome dataset GeneRIF Biological Term Annotations
Set type: biological term
Association: gene-biological term associations from literature-supported statements describing functions of genes
Measurement: association by literature curation

Genes (18):
MMP9 ACTR2 GJA1 TJP1 HGF UBN1 CDH2 WASF2 GJC1 RIMS2 OCLN TJP3 ANGPT1 CLDN1 CLDN4 CTTN ACTR3 WASL

Gene list: zonula
